microRNA set: negative regulation of adherens junction organization (GO:1903392)
Species: Mus musculus
Database: miEAA, GO Annotations indirect mature

microRNAs (26):
- mmu-miR-149-5p
- mmu-miR-381-3p
- mmu-miR-466f-3p
- mmu-miR-362-3p
- mmu-miR-15a-5p
- mmu-miR-126a-3p
- mmu-miR-17-5p
- mmu-miR-539-3p
- mmu-miR-181a-5p
- mmu-miR-20b-5p
- mmu-miR-29b-3p
- mmu-miR-297a-5p
- mmu-miR-758-3p
- mmu-miR-146a-5p
- mmu-miR-150-5p
- mmu-miR-466i-3p
- mmu-miR-106a-5p
- mmu-miR-329-3p
- mmu-miR-3072-3p
- mmu-miR-17-3p
- mmu-miR-499-5p
- mmu-miR-93-5p
- mmu-miR-16-5p
- mmu-let-7b-5p
- mmu-miR-20a-5p
- mmu-miR-340-5p
